Organism: Homo sapiens
Source: Harmonizome dataset GO Biological Process Annotations 2023
Set type: biological process
Association: gene-biological process associations from curated gene annotations
Measurement: association by literature curation

Genes (16):
- VAMP2 (vesicle associated membrane protein 2)
- VAMP3 (vesicle associated membrane protein 3)
- LIF (LIF interleukin 6 family cytokine)
- NMB (neuromedin B)
- SCG5 (secretogranin V)
- FGF23 (fibroblast growth factor 23)
- ANXA1 (annexin A1)
- CCKAR (cholecystokinin A receptor)
- FFAR3 (free fatty acid receptor 3)
- SOX11 (SRY-box transcription factor 11)
- OSM (oncostatin M)
- EDN1 (endothelin 1)
- EDN3 (endothelin 3)
- IL11 (interleukin 11)
- SNX6 (sorting nexin 6)
- FFAR2 (free fatty acid receptor 2)

Gene set: regulation of hormone secretion
Any process that modulates the frequency, rate or extent of the regulated release of a hormone from a cell. (Gene Ontology, GO_0046883)
Link: http://amigo.geneontology.org/amigo/term/GO_0046883
